# CACNB4 IDG ionchannel ARCHS4 coexpression

Organism: Homo sapiens
Source: Enrichr library ARCHS4 IDG Coexp
Set type: genes whose expression correlates most with the named gene across public RNA-seq samples
Resource: http://amp.pharm.mssm.edu/archs4

Genes (299):
AAK1, ACSL6, ADAM22, ADAM32, ADAMTSL3, ADCY1, ADGRB3, AJAP1, AK5, AKAP11, AKR1B15, AL023806.1, ANK2, ANK3, ANKS1B, ANO3, AP3B2, APBA1, APC, ARHGEF9, ARNT2, ASB3, ASPA, ASTN1, ASTN2,
ATP1A3, ATP2B2, ATP2B3, ATP8A2, ATP9A, ATRNL1, B3GAT1, BEND6, BSN, BTBD8, C11orf87, C4orf50, CABP1, CACNA1E, CADM2, CADM3, CALM1, CALN1, CAMK2A, CAMK2B, CAMK4, CAPS2, CCDC122, CCDC125, CCDC144A,
CCDC169, CDKL5, CDR1, CFAP69, CHN1, CLN5, CLVS2, CNDP1, CNKSR2, CNTN1, CPLX2, CREG2, CSMD1, CSRNP3, CTNNA2, CYB5R5, CYP46A1, DCLK1, DGKB, DGKH, DGKI, DIRAS2, DISP2, DLG2, DLGAP1,
DNAJC6, DNM1, DNM3, DOCK3, DPP6, DTNA, DYNC1I1, ELMOD1, EPPIN, FAIM2, FAM135B, FAM228B, FAM241A, FAT3, FAXC, FBXO15, FGF13, FRK, FRMPD4, FRRS1L, FSIP2, FTO, FUT9, GABBR1, GABBR2,
GABRA1, GABRA4, GABRA6, GABRG1, GABRG2, GADL1, GAS7, GNAO1, GNG7, GPR137C, GPR155, GPR158, GPRASP1, GRIA2, GRIN1, GRIN2A, GRIN2B, GRM5, GUCY1A2, HCN1, HPCA, HPCAL4, HTN1, HTR5A, IDS,
IGFL4, INTU, IQSEC3, JPH4, KALRN, KCNA1, KCNA2, KCNAB1, KCNB1, KCNC2, KCNH1, KCNJ9, KCNQ3, KCNS2, KCNT1, KCNV1, KCTD16, KIAA0513, KIAA1328, KIAA1549L, KIF1A, KIF1B, KIF3A, KIF5A, KSR2,
LDHAL6CP, LINC02898, LONRF2, LRP1B, LRRC7, MAGI2, MAP1A, MAP2, MAPK10, MAPK8IP2, MCF2L, MCF2L2, MICU3, MIPOL1, MRTFB, MTRFR, MTURN, MYO5A, MYT1L, NALCN, NAPB, NBEA, NCDN, NDRG4, NECAB1,
NEGR1, NFASC, NMNAT2, NOPCHAP1, NRXN1, NRXN3, NTRK3, NXNL2, ODF2L, OLA1P3, OLFM1, OPCML, OTUD7A, PCDHGC5, PCLO, PDE10A, PDE1B, PEG3, PEX5L, PGBD5, PHACTR3, PHF24, PHYHIP, PJA2, PLCB1,
PLPPR4, PNMA2, PPP2R2B, PPP2R2C, PREPL, PRKACB, PSD3, PTPN5, PTPRD, RAB3A, RAB6B, RAPGEF4, RAPGEF5, RASGRF1, RBFOX1, RBFOX3, RGS7BP, RIMS1, RIMS2, RIMS3, RORB, RP11-307A17.2, RP11-455G16.1, RP11-749H20.3, RPAP2,
RPH3A, RTN3, RYR3, SCD5, SCN1A, SCN2A, SCN2B, SCN3B, SCN8A, SEC14L5, SEPTIN3, SGIP1, SHISA9, SLC12A5, SLC17A7, SLC1A2, SLC4A10, SLC6A17, SLC6A7, SLC8A1, SLC8A2, SNAP25, SNAP91, SPATA6L, SPTBN4,
SRCIN1, SRD5A1, ST8SIA3, ST8SIA5, STX1B, STXBP1, STXBP5L, SULT4A1, SV2B, SVOP, SYN1, SYN2, SYNE1, SYNJ1, SYNPR, SYP, SYT1, SYT11, SYT16, SYT2, TIGD1, TMEM130, TMEM212, TMOD2, TPPP,
TRAPPC3L, TRIM2, TRMT9B, TSPAN7, TTC7B, TTLL7, TUBB4A, UNC13A, UNC13C, UNC80, VSNL1, WDPCP, WDR17, WTIP, ZC3H11D, ZDHHC15, ZFP14, ZNF365, ZNF37A, ZNF37BP, ZNF382, ZNF471, ZNF483, ZNF519
